Compound: PD230487
Species: Homo sapiens
Database: Probes & Drugs

Targets (4):
- FTL (ferritin light chain): biochemical pActivity 4.9
- KMT2A (lysine methyltransferase 2A): biochemical pActivity 4.65
- MEN1 (menin 1): biochemical pActivity 4.65
- RORC (RAR related orphan receptor C): biochemical pActivity 5.7
